Organism: Homo sapiens
Source: Rat Genome Database disease ontology annotations
Evidence codes: IAGP association of genotype and phenotype

Genes annotated directly (1):
- HMBS (hydroxymethylbilane synthase): IAGP from ClinVar; IAGP from OMIM; IAGP from ClinVar PMID:10657149

Disease: LEUKOENCEPHALOPATHY, PORPHYRIA-RELATED
This disease is an autosomal recessive disorder characterized by the onset of variable and slowly progressive neurologic abnormalities in childhood or adolescence with survival to late adulthood. Features include spastic paraparesis, cerebellar ataxia, peripheral axonal neuropathy, ocular abnormalities, and leukoencephalopathy affecting the deep cerebral white matter on brain imaging. Laboratory studies show variably increased plasma and urinary levels of delta-aminolevulinic acid (ALA), porphobilinogen (PBG), and uroporphyrin due to decreased HMBS enzyme activity.
Identifier: DOID:9008772
Synonyms: LENCEP
Parent terms: is a porphyria; is a Leukoencephalopathies
